Organism: Caenorhabditis elegans
Source: WormEnrichr library GO Cellular Component 2018
Set type: genes annotated to a Gene Ontology cellular component

Genes (11):
- unc-32 (V-type proton ATPase 116 kDa subunit a 1)
- vha-1 (V-type proton ATPase 16 kDa proteolipid subunit c 1)
- vha-10 (putative V-type proton ATPase subunit G)
- vha-11 (V-type proton ATPase subunit C)
- vha-16 (V-type proton ATPase subunit)
- vha-2 (V-type proton ATPase 16 kDa proteolipid subunit c 3)
- vha-3 (V-type proton ATPase 16 kDa proteolipid subunit 2/3)
- vha-4 (V-type proton ATPase 21 kDa proteolipid subunit c'')
- vha-5 (V-type proton ATPase 116 kDa subunit a 2)
- vha-6 (V-type proton ATPase 116 kDa subunit a 3)
- vha-7 (V-type proton ATPase 116 kDa subunit a 4)

Gene set: vacuolar proton-transporting V-type ATPase complex (GO:0016471)
